Relations of Homo sapiens ZRANB1 in MSigDB transcription factor motif sets, through Pathway Commons

ZRANB1 has its expression controlled by ATP12A; CDX2; ESRRA; ETV4; FOXF2; GFI1; IRF1; LMO2; MECOM; MYOD1; POU2F1; REPIN1; RFX1; RORA; SF1; SMAD3; SPZ1; STAT6; TCF12; TFAP4; UBP1.